Organism: Mus musculus (genes given as human orthologs)
Source: Harmonizome dataset MPO Gene-Phenotype Associations
Set type: phenotype
Association: gene-phenotype associations from phenotyping studies of knockout mice
Measurement: association by various assays depending on phenotype

Genes (15):
AMHR2, AR, CDKN1A, CDKN2C, COP1, DND1, FZR1, INHA, KITLG, MEN1, NBN, NR0B1, SF1, SPTBN1, TP53

Set: increased testis tumor incidence
greater than the expected number of abnormal rapidly proliferating cells in the testis, usually in the form of a distinct mass, occurring in a specific population in a given time period (Mammalian Phenotype Ontology, MP_0006262)
Link: http://www.informatics.jax.org/searches/Phat.cgi?id=MP:0006262
